microRNA set: Phosphatidylinositol signaling system
Species: Homo sapiens
Database: miEAA, KEGG mature

microRNAs (1284):
hsa-miR-4277, hsa-miR-6884-3p, hsa-miR-196a-5p, hsa-miR-8065, hsa-miR-4302, hsa-miR-548ae-5p, hsa-miR-6844, hsa-miR-448, hsa-miR-6747-5p, hsa-miR-6855-3p, hsa-miR-4709-5p, hsa-miR-215-5p, hsa-miR-1324, hsa-miR-8067, hsa-miR-656-3p, hsa-miR-4740-3p, hsa-miR-548aq-3p, hsa-miR-4801, hsa-miR-548t-3p, hsa-miR-519a-5p, hsa-miR-181b-5p, hsa-miR-1226-3p, hsa-miR-4314, hsa-miR-552-3p, hsa-miR-769-3p,
hsa-miR-342-5p, hsa-miR-7157-5p, hsa-miR-559, hsa-miR-92b-3p, hsa-miR-17-3p, hsa-miR-106b-5p, hsa-miR-509-5p, hsa-miR-7114-3p, hsa-miR-4731-5p, hsa-miR-3977, hsa-miR-211-5p, hsa-miR-6083, hsa-miR-1915-5p, hsa-miR-526b-5p, hsa-miR-8086, hsa-miR-4272, hsa-miR-551b-5p, hsa-miR-548aj-3p, hsa-miR-4692, hsa-miR-182-5p, hsa-miR-6780a-5p, hsa-miR-6861-5p, hsa-miR-3160-5p, hsa-miR-5683, hsa-miR-4664-5p,
hsa-miR-10a-5p, hsa-miR-519c-5p, hsa-miR-658, hsa-miR-34a-5p, hsa-miR-3144-3p, hsa-miR-378a-3p, hsa-miR-1261, hsa-miR-4768-3p, hsa-miR-371a-3p, hsa-miR-7110-3p, hsa-miR-6893-5p, hsa-miR-676-3p, hsa-miR-5699-3p, hsa-miR-3128, hsa-miR-130b-3p, hsa-miR-1207-3p, hsa-miR-3672, hsa-miR-206, hsa-miR-6876-5p, hsa-miR-539-5p, hsa-miR-6500-3p, hsa-miR-339-5p, hsa-miR-663a, hsa-miR-589-5p, hsa-miR-6832-3p,
hsa-miR-548aa, hsa-miR-8079, hsa-miR-1288-5p, hsa-miR-141-5p, hsa-miR-340-5p, hsa-miR-4755-3p, hsa-miR-4534, hsa-miR-196a-3p, hsa-miR-5590-5p, hsa-miR-4766-5p, hsa-miR-129-5p, hsa-miR-3650, hsa-miR-6790-5p, hsa-miR-186-3p, hsa-miR-548am-3p, hsa-miR-141-3p, hsa-miR-548w, hsa-miR-4783-5p, hsa-miR-876-5p, hsa-miR-203a-3p, hsa-miR-1227-3p, hsa-miR-181b-2-3p, hsa-miR-29b-3p, hsa-miR-4525, hsa-miR-214-5p,
hsa-miR-548x-5p, hsa-miR-7109-3p, hsa-miR-877-5p, hsa-miR-410-3p, hsa-miR-504-5p, hsa-miR-1250-3p, hsa-miR-577, hsa-miR-4258, hsa-miR-6777-3p, hsa-miR-3662, hsa-miR-512-3p, hsa-miR-187-3p, hsa-miR-4662a-3p, hsa-miR-374a-5p, hsa-miR-100-5p, hsa-miR-4738-5p, hsa-miR-4678, hsa-miR-3179, hsa-miR-301a-5p, hsa-miR-4304, hsa-miR-4639-3p, hsa-miR-3153, hsa-miR-6499-3p, hsa-miR-3924, hsa-miR-6768-5p,
hsa-miR-3936, hsa-miR-302d-3p, hsa-miR-543, hsa-miR-1260b, hsa-miR-510-3p, hsa-miR-3161, hsa-miR-506-3p, hsa-miR-6717-5p, hsa-miR-181a-5p, hsa-miR-6743-5p, hsa-miR-3975, hsa-miR-183-5p, hsa-miR-4736, hsa-miR-200b-3p, hsa-miR-25-3p, hsa-miR-1266-5p, hsa-miR-30e-5p, hsa-miR-4651, hsa-miR-877-3p, hsa-miR-4684-3p, hsa-miR-4729, hsa-miR-598-3p, hsa-miR-6849-3p, hsa-miR-412-3p, hsa-miR-548h-5p,
hsa-miR-6812-5p, hsa-miR-6871-5p, hsa-miR-619-5p, hsa-miR-548ap-3p, hsa-miR-330-5p, hsa-miR-548g-3p, hsa-miR-485-5p, hsa-miR-671-5p, hsa-miR-3127-3p, hsa-miR-1202, hsa-miR-6505-5p, hsa-miR-1298-5p, hsa-miR-3972, hsa-miR-335-5p, hsa-miR-365a-3p, hsa-miR-3666, hsa-miR-4319, hsa-miR-6501-5p, hsa-miR-3660, hsa-miR-524-5p, hsa-miR-4690-3p, hsa-miR-3677-5p, hsa-miR-1224-3p, hsa-miR-4421, hsa-miR-4676-5p,
hsa-miR-520e-3p, hsa-miR-4463, hsa-miR-6768-3p, hsa-miR-603, hsa-miR-6894-5p, hsa-miR-4672, hsa-miR-155-5p, hsa-miR-548ag, hsa-miR-4538, hsa-miR-493-5p, hsa-miR-4695-5p, hsa-miR-567, hsa-miR-1245b-5p, hsa-miR-6875-5p, hsa-miR-3192-5p, hsa-miR-3622b-3p, hsa-miR-548av-3p, hsa-miR-302b-5p, hsa-miR-381-3p, hsa-miR-192-5p, hsa-miR-7703, hsa-miR-6809-3p, hsa-miR-185-5p, hsa-miR-455-3p, hsa-miR-4786-5p,
hsa-miR-7853-5p, hsa-miR-4310, hsa-miR-552-5p, hsa-miR-1185-5p, hsa-miR-342-3p, hsa-miR-6830-5p, hsa-miR-5581-5p, hsa-miR-1268b, hsa-miR-361-3p, hsa-miR-520d-3p, hsa-miR-943, hsa-miR-4718, hsa-miR-6515-3p, hsa-miR-376a-3p, hsa-miR-99b-5p, hsa-miR-34c-5p, hsa-miR-198, hsa-miR-548ak, hsa-miR-216b-3p, hsa-miR-4726-3p, hsa-miR-501-3p, hsa-miR-4796-3p, hsa-miR-6771-5p, hsa-miR-6513-3p, hsa-miR-5787,
hsa-miR-544a, hsa-miR-4723-5p, hsa-miR-6504-3p, hsa-miR-5692c, hsa-miR-6871-3p, hsa-miR-6727-5p, hsa-miR-4763-5p, hsa-miR-218-5p, hsa-miR-8052, hsa-miR-126-3p, hsa-miR-676-5p, hsa-miR-6828-5p, hsa-miR-1180-5p, hsa-miR-375-3p, hsa-miR-5682, hsa-miR-101-5p, hsa-miR-922, hsa-miR-181b-3p, hsa-miR-518e-5p, hsa-miR-605-5p, hsa-miR-5692b, hsa-miR-3674, hsa-miR-105-5p, hsa-miR-300, hsa-miR-1246,
hsa-miR-1296-3p, hsa-miR-4761-5p, hsa-miR-5196-5p, hsa-miR-3689d, hsa-miR-122b-5p, hsa-miR-92a-2-5p, hsa-miR-4756-5p, hsa-miR-6721-5p, hsa-miR-548x-3p, hsa-miR-550b-2-5p, hsa-miR-2117, hsa-miR-4693-3p, hsa-miR-455-5p, hsa-miR-217-5p, hsa-miR-4255, hsa-miR-383-5p, hsa-miR-6890-3p, hsa-miR-616-5p, hsa-miR-619-3p, hsa-miR-8062, hsa-miR-4733-5p, hsa-miR-15b-5p, hsa-miR-6870-5p, hsa-miR-520g-3p, hsa-miR-718,
hsa-miR-1236-3p, hsa-miR-3137, hsa-miR-152-3p, hsa-miR-7-1-3p, hsa-miR-548ah-3p, hsa-miR-6833-5p, hsa-miR-3689c, hsa-miR-6742-3p, hsa-miR-124-3p, hsa-miR-1251-3p, hsa-miR-548a-3p, hsa-miR-4760-3p, hsa-miR-1827, hsa-miR-4482-3p, hsa-miR-6744-3p, hsa-miR-7154-3p, hsa-miR-107, hsa-miR-3617-3p, hsa-miR-570-5p, hsa-miR-548ay-3p, hsa-miR-6866-5p, hsa-miR-7159-3p, hsa-miR-2114-5p, hsa-miR-548y, hsa-miR-1972,
hsa-miR-5589-5p, hsa-miR-9-5p, hsa-miR-4427, hsa-miR-383-3p, hsa-miR-3910, hsa-miR-4716-3p, hsa-miR-6826-5p, hsa-miR-4252, hsa-miR-4308, hsa-miR-4439, hsa-miR-3675-5p, hsa-miR-1911-5p, hsa-miR-6852-3p, hsa-miR-642b-3p, hsa-miR-548ar-3p, hsa-miR-6079, hsa-miR-548a-5p, hsa-miR-3130-5p, hsa-miR-7152-3p, hsa-miR-8082, hsa-miR-4454, hsa-miR-152-5p, hsa-miR-891b, hsa-miR-328-3p, hsa-miR-653-5p,
hsa-miR-6860, hsa-miR-6760-5p, hsa-miR-6797-5p, hsa-miR-1304-3p, hsa-miR-6134, hsa-miR-3925-5p, hsa-miR-5692a, hsa-miR-2467-3p, hsa-miR-301b-5p, hsa-miR-190b-5p, hsa-miR-6741-3p, hsa-miR-4778-5p, hsa-miR-6739-5p, hsa-miR-6811-3p, hsa-miR-373-5p, hsa-miR-6882-5p, hsa-miR-29c-3p, hsa-miR-6757-3p, hsa-miR-4763-3p, hsa-miR-30c-2-3p, hsa-miR-548z, hsa-miR-6766-5p, hsa-miR-150-5p, hsa-miR-499a-5p, hsa-miR-4452,
hsa-miR-4707-3p, hsa-miR-892c-5p, hsa-miR-5194, hsa-miR-4501, hsa-miR-5196-3p, hsa-miR-935, hsa-miR-132-3p, hsa-miR-4762-3p, hsa-miR-652-5p, hsa-miR-6792-5p, hsa-miR-7151-5p, hsa-miR-6729-5p, hsa-miR-548aq-5p, hsa-miR-3909, hsa-miR-2467-5p, hsa-miR-668-5p, hsa-miR-7843-3p, hsa-miR-513a-3p, hsa-miR-766-5p, hsa-miR-4493, hsa-miR-142-3p, hsa-miR-548at-3p, hsa-miR-6841-3p, hsa-miR-4516, hsa-miR-548az-3p,
hsa-miR-3667-3p, hsa-miR-671-3p, hsa-miR-7847-3p, hsa-miR-4714-3p, hsa-miR-372-5p, hsa-miR-6777-5p, hsa-miR-507, hsa-miR-1257, hsa-miR-7855-5p, hsa-miR-1307-3p, hsa-miR-1248, hsa-miR-548au-5p, hsa-miR-548o-5p, hsa-miR-548e-5p, hsa-miR-564, hsa-miR-6515-5p, hsa-miR-9500, hsa-miR-4519, hsa-miR-6783-5p, hsa-miR-377-3p, hsa-miR-548bb-3p, hsa-miR-6842-3p, hsa-miR-497-5p, hsa-miR-331-3p, hsa-miR-3943,
hsa-miR-891a-3p, hsa-miR-8066, hsa-miR-4668-3p, hsa-miR-526b-3p, hsa-miR-98-5p, hsa-miR-302c-3p, hsa-miR-4260, hsa-miR-301b-3p, hsa-miR-501-5p, hsa-miR-378g, hsa-miR-6734-5p, hsa-miR-6508-5p, hsa-miR-6785-5p, hsa-miR-4531, hsa-let-7i-5p, hsa-miR-548t-5p, hsa-miR-584-3p, hsa-miR-221-3p, hsa-miR-519c-3p, hsa-miR-6807-5p, hsa-miR-218-1-3p, hsa-miR-3187-5p, hsa-miR-184, hsa-miR-6751-3p, hsa-miR-4509,
hsa-miR-648, hsa-miR-4328, hsa-miR-5696, hsa-miR-454-3p, hsa-let-7b-5p, hsa-miR-23b-3p, hsa-miR-6754-5p, hsa-miR-6873-3p, hsa-miR-4297, hsa-miR-4437, hsa-miR-17-5p, hsa-miR-8068, hsa-miR-4653-3p, hsa-miR-675-5p, hsa-miR-371b-5p, hsa-miR-145-5p, hsa-miR-20b-3p, hsa-miR-190a-3p, hsa-miR-6742-5p, hsa-miR-3190-3p, hsa-miR-585-5p, hsa-miR-8053, hsa-miR-6127, hsa-miR-6731-3p, hsa-miR-6756-3p,
hsa-miR-378a-5p, hsa-miR-548ay-5p, hsa-miR-6758-5p, hsa-miR-3140-3p, hsa-miR-425-5p, hsa-miR-940, hsa-miR-6716-5p, hsa-miR-4267, hsa-let-7c-3p, hsa-miR-3680-3p, hsa-miR-3913-5p, hsa-miR-208a-3p, hsa-miR-5006-3p, hsa-miR-4257, hsa-miR-605-3p, hsa-miR-6851-5p, hsa-miR-6752-3p, hsa-miR-4469, hsa-miR-557, hsa-miR-6850-3p, hsa-miR-664a-3p, hsa-miR-4518, hsa-miR-1976, hsa-miR-335-3p, hsa-miR-568,
hsa-miR-5688, hsa-miR-4436a, hsa-miR-3166, hsa-miR-3617-5p, hsa-miR-625-5p, hsa-miR-3174, hsa-miR-10b-5p, hsa-miR-654-5p, hsa-miR-548aw, hsa-miR-6765-5p, hsa-miR-582-5p, hsa-let-7d-5p, hsa-miR-26a-1-3p, hsa-miR-5189-5p, hsa-miR-6760-3p, hsa-miR-6873-5p, hsa-miR-6727-3p, hsa-miR-4513, hsa-miR-4540, hsa-miR-128-3p, hsa-miR-3928-3p, hsa-miR-556-5p, hsa-miR-30d-5p, hsa-miR-1233-3p, hsa-miR-572,
hsa-miR-503-3p, hsa-miR-548i, hsa-miR-26b-5p, hsa-miR-7155-5p, hsa-miR-423-5p, hsa-miR-3671, hsa-miR-103a-2-5p, hsa-miR-548p, hsa-miR-1537-5p, hsa-miR-6866-3p, hsa-miR-7106-5p, hsa-miR-1468-3p, hsa-miR-513b-5p, hsa-miR-4269, hsa-miR-190a-5p, hsa-miR-890, hsa-miR-133b, hsa-miR-4789-3p, hsa-miR-302f, hsa-miR-548h-3p, hsa-miR-191-5p, hsa-miR-7111-3p, hsa-miR-195-5p, hsa-miR-149-3p, hsa-miR-29a-3p,
hsa-miR-4691-5p, hsa-miR-6509-5p, hsa-miR-6778-3p, hsa-miR-4443, hsa-miR-548j-3p, hsa-miR-3127-5p, hsa-miR-3945, hsa-miR-296-3p, hsa-miR-1193, hsa-miR-3934-5p, hsa-miR-4721, hsa-miR-6856-5p, hsa-miR-548c-5p, hsa-let-7a-5p, hsa-miR-4311, hsa-miR-490-5p, hsa-miR-194-3p, hsa-miR-6799-5p, hsa-miR-573, hsa-miR-4778-3p, hsa-miR-4700-3p, hsa-miR-6804-5p, hsa-miR-873-3p, hsa-miR-1208, hsa-miR-20b-5p,
hsa-miR-211-3p, hsa-miR-92a-3p, hsa-miR-142-5p, hsa-miR-143-3p, hsa-miR-548al, hsa-miR-432-3p, hsa-miR-4659b-3p, hsa-miR-3122, hsa-miR-4755-5p, hsa-miR-20a-5p, hsa-miR-1-3p, hsa-miR-4649-3p, hsa-let-7g-5p, hsa-miR-548d-3p, hsa-miR-193a-5p, hsa-miR-921, hsa-miR-670-5p, hsa-miR-3689b-3p, hsa-miR-1295b-3p, hsa-miR-520d-5p, hsa-miR-545-5p, hsa-miR-135a-5p, hsa-miR-18a-3p, hsa-miR-511-3p, hsa-miR-8055,
hsa-miR-106b-3p, hsa-miR-1470, hsa-miR-6736-3p, hsa-miR-1276, hsa-miR-627-5p, hsa-miR-4665-5p, hsa-miR-3185, hsa-miR-363-5p, hsa-miR-8089, hsa-miR-492, hsa-miR-4786-3p, hsa-miR-6791-5p, hsa-miR-363-3p, hsa-miR-6822-3p, hsa-miR-1184, hsa-miR-20a-3p, hsa-miR-4789-5p, hsa-miR-19b-1-5p, hsa-miR-4773, hsa-miR-6890-5p, hsa-miR-4722-3p, hsa-let-7g-3p, hsa-miR-641, hsa-miR-4699-3p, hsa-miR-4731-3p,
hsa-miR-3148, hsa-miR-6880-5p, hsa-miR-6747-3p, hsa-miR-7159-5p, hsa-miR-520c-5p, hsa-miR-7704, hsa-miR-548ad-5p, hsa-miR-4530, hsa-miR-449a, hsa-miR-4682, hsa-miR-647, hsa-miR-4752, hsa-miR-3180-5p, hsa-miR-26a-5p, hsa-miR-583, hsa-miR-519a-3p, hsa-miR-382-5p, hsa-miR-1225-3p, hsa-miR-7977, hsa-miR-505-3p, hsa-miR-484, hsa-miR-1294, hsa-miR-4276, hsa-miR-372-3p, hsa-miR-6779-5p,
hsa-miR-6730-3p, hsa-miR-186-5p, hsa-miR-2355-3p, hsa-miR-634, hsa-miR-3714, hsa-miR-4719, hsa-miR-6778-5p, hsa-miR-548bb-5p, hsa-miR-365a-5p, hsa-miR-3142, hsa-miR-196b-5p, hsa-miR-3123, hsa-miR-520a-3p, hsa-miR-615-3p, hsa-miR-297, hsa-miR-3914, hsa-miR-3689a-3p, hsa-miR-6868-3p, hsa-miR-136-5p, hsa-miR-504-3p, hsa-miR-204-3p, hsa-miR-3611, hsa-miR-6802-3p, hsa-miR-500b-3p, hsa-miR-450b-5p,
hsa-miR-495-3p, hsa-miR-6129, hsa-miR-367-5p, hsa-miR-542-3p, hsa-miR-124-5p, hsa-miR-30c-5p, hsa-miR-1277-5p, hsa-miR-30d-3p, hsa-let-7a-2-3p, hsa-miR-3658, hsa-miR-4743-5p, hsa-miR-422a, hsa-miR-125b-2-3p, hsa-miR-409-3p, hsa-miR-518d-5p, hsa-miR-6819-5p, hsa-miR-1306-5p, hsa-miR-6745, hsa-miR-4717-3p, hsa-miR-612, hsa-miR-574-5p, hsa-miR-4503, hsa-miR-27b-3p, hsa-miR-6798-5p, hsa-miR-520a-5p,
hsa-miR-1909-3p, hsa-miR-6748-3p, hsa-miR-585-3p, hsa-miR-4668-5p, hsa-miR-5089-5p, hsa-miR-4649-5p, hsa-miR-4476, hsa-miR-570-3p, hsa-miR-8084, hsa-miR-6838-5p, hsa-miR-5087, hsa-miR-6787-3p, hsa-miR-1290, hsa-miR-6733-5p, hsa-miR-4462, hsa-miR-3622a-3p, hsa-miR-512-5p, hsa-miR-143-5p, hsa-miR-4253, hsa-miR-202-3p, hsa-miR-4696, hsa-miR-4434, hsa-miR-6783-3p, hsa-miR-3685, hsa-miR-4478,
hsa-miR-4445-3p, hsa-miR-3929, hsa-miR-3609, hsa-miR-516b-5p, hsa-miR-548f-5p, hsa-miR-578, hsa-miR-95-5p, hsa-let-7f-5p, hsa-miR-5011-5p, hsa-miR-139-5p, hsa-miR-4307, hsa-miR-324-3p, hsa-miR-8485, hsa-miR-4744, hsa-miR-30b-3p, hsa-miR-374c-5p, hsa-miR-646, hsa-miR-4537, hsa-miR-7-2-3p, hsa-miR-548ar-5p, hsa-miR-519d-3p, hsa-miR-6878-3p, hsa-miR-608, hsa-miR-3941, hsa-miR-4795-5p,
hsa-miR-214-3p, hsa-miR-212-5p, hsa-miR-6715b-5p, hsa-miR-6878-5p, hsa-miR-496, hsa-miR-519b-3p, hsa-miR-3202, hsa-miR-500a-5p, hsa-miR-6807-3p, hsa-miR-34a-3p, hsa-miR-519b-5p, hsa-miR-6780a-3p, hsa-miR-1268a, hsa-miR-326, hsa-miR-1279, hsa-miR-4722-5p, hsa-miR-7154-5p, hsa-miR-6823-3p, hsa-miR-518f-5p, hsa-miR-5680, hsa-miR-4739, hsa-miR-4505, hsa-miR-4790-3p, hsa-miR-5700, hsa-miR-16-5p,
hsa-miR-24-3p, hsa-miR-1200, hsa-miR-329-3p, hsa-miR-136-3p, hsa-miR-4517, hsa-miR-7856-5p, hsa-miR-4295, hsa-miR-6840-3p, hsa-miR-642a-3p, hsa-miR-4999-5p, hsa-miR-5197-3p, hsa-miR-99a-5p, hsa-miR-188-3p, hsa-miR-4699-5p, hsa-miR-302b-3p, hsa-miR-7974, hsa-miR-425-3p, hsa-miR-6133, hsa-miR-155-3p, hsa-miR-659-3p, hsa-miR-3614-3p, hsa-miR-4708-5p, hsa-miR-6815-3p, hsa-miR-4289, hsa-miR-1237-5p,
hsa-miR-4683, hsa-miR-6862-5p, hsa-miR-3159, hsa-miR-3065-3p, hsa-miR-7851-3p, hsa-miR-1301-3p, hsa-miR-6074, hsa-miR-873-5p, hsa-miR-33a-5p, hsa-miR-3136-5p, hsa-miR-5691, hsa-miR-19b-3p, hsa-miR-1249-5p, hsa-miR-30b-5p, hsa-miR-490-3p, hsa-miR-4488, hsa-let-7e-5p, hsa-miR-8064, hsa-miR-3616-3p, hsa-miR-4791, hsa-miR-4638-5p, hsa-miR-4284, hsa-miR-6514-3p, hsa-miR-7113-3p, hsa-miR-421,
hsa-miR-376a-5p, hsa-miR-5582-3p, hsa-miR-4510, hsa-miR-135b-5p, hsa-miR-6728-3p, hsa-miR-22-3p, hsa-miR-8073, hsa-miR-4777-5p, hsa-miR-374b-5p, hsa-miR-6813-3p, hsa-miR-19b-2-5p, hsa-miR-210-3p, hsa-miR-6847-5p, hsa-miR-384, hsa-miR-548g-5p, hsa-miR-6858-3p, hsa-miR-1229-3p, hsa-miR-208a-5p, hsa-miR-188-5p, hsa-miR-6510-3p, hsa-miR-106a-5p, hsa-miR-3664-3p, hsa-miR-2114-3p, hsa-miR-6852-5p, hsa-miR-127-5p,
hsa-miR-4430, hsa-miR-3124-3p, hsa-miR-548f-3p, hsa-miR-1228-3p, hsa-miR-4667-5p, hsa-miR-4700-5p, hsa-miR-510-5p, hsa-miR-125a-5p, hsa-miR-509-3-5p, hsa-miR-4458, hsa-miR-939-3p, hsa-miR-3184-5p, hsa-miR-4725-5p, hsa-miR-365b-3p, hsa-miR-1285-3p, hsa-miR-19a-3p, hsa-miR-548e-3p, hsa-miR-486-5p, hsa-miR-4799-5p, hsa-miR-3978, hsa-miR-6795-5p, hsa-miR-5591-3p, hsa-miR-18a-5p, hsa-miR-5590-3p, hsa-miR-5192,
hsa-miR-6808-5p, hsa-miR-4446-3p, hsa-miR-6825-5p, hsa-miR-4441, hsa-miR-3935, hsa-miR-6746-5p, hsa-miR-525-5p, hsa-miR-221-5p, hsa-miR-655-5p, hsa-miR-889-5p, hsa-miR-3158-5p, hsa-miR-6824-5p, hsa-miR-6838-3p, hsa-miR-4292, hsa-miR-96-5p, hsa-miR-887-5p, hsa-miR-4428, hsa-let-7c-5p, hsa-miR-6859-5p, hsa-miR-4680-3p, hsa-miR-1264, hsa-miR-1260a, hsa-miR-1287-5p, hsa-miR-548c-3p, hsa-miR-4703-3p,
hsa-miR-6726-3p, hsa-miR-6756-5p, hsa-miR-4650-5p, hsa-miR-590-3p, hsa-miR-1238-5p, hsa-miR-1537-3p, hsa-miR-6728-5p, hsa-miR-4446-5p, hsa-miR-488-5p, hsa-miR-544b, hsa-miR-486-3p, hsa-miR-4280, hsa-miR-144-3p, hsa-miR-4282, hsa-miR-6746-3p, hsa-miR-6512-5p, hsa-miR-429, hsa-miR-6754-3p, hsa-miR-3163, hsa-miR-665, hsa-miR-1913, hsa-miR-3121-3p, hsa-miR-324-5p, hsa-miR-6847-3p, hsa-miR-5685,
hsa-miR-346, hsa-miR-548as-3p, hsa-miR-4728-5p, hsa-miR-1199-5p, hsa-miR-223-5p, hsa-miR-505-5p, hsa-miR-26a-2-3p, hsa-miR-548at-5p, hsa-miR-3973, hsa-miR-6808-3p, hsa-miR-450a-1-3p, hsa-miR-208b-5p, hsa-miR-4659a-3p, hsa-miR-6073, hsa-miR-548as-5p, hsa-miR-4457, hsa-miR-204-5p, hsa-miR-27a-3p, hsa-miR-193a-3p, hsa-miR-548ao-5p, hsa-miR-365b-5p, hsa-miR-4482-5p, hsa-miR-93-5p, hsa-miR-483-3p, hsa-miR-526a-5p,
hsa-miR-5007-5p, hsa-miR-3688-5p, hsa-miR-1305, hsa-miR-502-3p, hsa-miR-6124, hsa-miR-183-3p, hsa-miR-205-5p, hsa-miR-208b-3p, hsa-miR-5193, hsa-miR-3622b-5p, hsa-miR-6749-3p, hsa-miR-4694-3p, hsa-miR-545-3p, hsa-miR-5000-5p, hsa-miR-3652, hsa-miR-29b-2-5p, hsa-miR-6821-5p, hsa-miR-6744-5p, hsa-miR-3194-5p, hsa-miR-6794-5p, hsa-miR-219a-1-3p, hsa-miR-4486, hsa-miR-6848-5p, hsa-miR-3199, hsa-miR-1233-5p,
hsa-miR-374a-3p, hsa-miR-4688, hsa-miR-21-5p, hsa-miR-4433a-3p, hsa-miR-607, hsa-miR-4306, hsa-miR-4802-5p, hsa-miR-3665, hsa-miR-3188, hsa-miR-362-3p, hsa-miR-6507-3p, hsa-miR-500a-3p, hsa-miR-521, hsa-miR-548q, hsa-miR-29a-5p, hsa-miR-6506-5p, hsa-miR-6088, hsa-miR-4727-3p, hsa-miR-4667-3p, hsa-miR-145-3p, hsa-miR-7848-3p, hsa-miR-4753-5p, hsa-miR-664b-5p, hsa-miR-3692-3p, hsa-miR-3201,
hsa-miR-4658, hsa-miR-4514, hsa-miR-548ba, hsa-miR-548aj-5p, hsa-miR-4803, hsa-miR-3613-3p, hsa-miR-6737-5p, hsa-miR-122b-3p, hsa-miR-4746-3p, hsa-miR-3126-5p, hsa-miR-548ax, hsa-miR-1253, hsa-miR-370-5p, hsa-miR-1183, hsa-miR-30c-1-3p, hsa-miR-3616-5p, hsa-miR-4802-3p, hsa-miR-4500, hsa-miR-6077, hsa-miR-522-5p, hsa-miR-541-5p, hsa-miR-93-3p, hsa-miR-760, hsa-miR-5003-5p, hsa-miR-369-3p,
hsa-miR-3915, hsa-miR-6829-5p, hsa-miR-7151-3p, hsa-miR-508-3p, hsa-miR-498-5p, hsa-miR-744-3p, hsa-miR-4313, hsa-miR-8057, hsa-miR-6864-3p, hsa-miR-181c-5p, hsa-miR-6732-3p, hsa-miR-6788-5p, hsa-miR-371a-5p, hsa-miR-298, hsa-miR-548ab, hsa-miR-130a-5p, hsa-miR-4455, hsa-miR-6867-5p, hsa-miR-6833-3p, hsa-miR-4420, hsa-miR-4480, hsa-miR-1245a, hsa-miR-6765-3p, hsa-miR-6887-3p, hsa-miR-6729-3p,
hsa-miR-664b-3p, hsa-miR-6846-3p, hsa-miR-4526, hsa-miR-7156-3p, hsa-miR-4772-3p, hsa-miR-4286, hsa-miR-1321, hsa-miR-5693, hsa-miR-8077, hsa-miR-1304-5p, hsa-miR-301a-3p, hsa-miR-3916, hsa-miR-4635, hsa-miR-140-3p, hsa-miR-548j-5p, hsa-miR-518a-5p, hsa-miR-200c-5p, hsa-miR-548az-5p, hsa-miR-586, hsa-miR-7162-3p, hsa-miR-3659, hsa-miR-487a-3p, hsa-miR-4797-5p, hsa-miR-4793-5p, hsa-miR-367-3p,
hsa-miR-589-3p, hsa-miR-4281, hsa-miR-3151-3p, hsa-miR-34b-3p, hsa-miR-627-3p, hsa-miR-892b, hsa-miR-4762-5p, hsa-miR-4636, hsa-miR-3679-5p, hsa-miR-103a-3p, hsa-miR-15a-5p, hsa-miR-106a-3p, hsa-miR-4770, hsa-miR-4418, hsa-miR-302e, hsa-miR-4733-3p, hsa-miR-21-3p, hsa-miR-885-5p, hsa-miR-6794-3p, hsa-miR-6894-3p, hsa-miR-4798-3p, hsa-miR-153-3p, hsa-miR-6837-3p, hsa-miR-548an, hsa-miR-361-5p,
hsa-miR-3143, hsa-miR-941, hsa-miR-1295b-5p, hsa-miR-924, hsa-miR-6884-5p, hsa-miR-6734-3p, hsa-miR-561-5p, hsa-miR-4639-5p, hsa-miR-6086, hsa-miR-548l, hsa-miR-19a-5p, hsa-miR-302a-3p, hsa-miR-3679-3p, hsa-miR-6513-5p, hsa-miR-765, hsa-miR-670-3p, hsa-miR-1197, hsa-miR-30e-3p, hsa-miR-4768-5p, hsa-miR-3120-3p, hsa-miR-101-3p, hsa-miR-6719-3p, hsa-miR-3686, hsa-miR-4460, hsa-miR-4524a-5p,
hsa-miR-4291, hsa-miR-5579-5p, hsa-miR-4270, hsa-miR-520b-3p, hsa-miR-4796-5p, hsa-miR-1255b-2-3p, hsa-miR-30a-5p, hsa-miR-4490, hsa-miR-644a, hsa-miR-7152-5p, hsa-miR-6722-3p, hsa-miR-7112-3p, hsa-miR-1207-5p, hsa-miR-125b-5p, hsa-miR-122-5p, hsa-miR-4320, hsa-miR-3074-5p, hsa-miR-4524b-5p, hsa-miR-424-5p, hsa-miR-5698, hsa-miR-4704-5p, hsa-miR-4787-5p, hsa-miR-3192-3p, hsa-miR-494-5p, hsa-miR-5690,
hsa-miR-889-3p, hsa-miR-216a-5p, hsa-miR-6859-3p, hsa-miR-3614-5p, hsa-miR-32-5p, hsa-miR-548ac, hsa-miR-541-3p, hsa-miR-4697-5p, hsa-miR-4423-5p, hsa-miR-5583-3p, hsa-miR-4774-5p, hsa-miR-382-3p, hsa-miR-6738-5p, hsa-miR-548ae-3p, hsa-miR-888-3p, hsa-miR-655-3p, hsa-miR-6889-3p, hsa-miR-4695-3p, hsa-miR-3065-5p, hsa-miR-362-5p, hsa-miR-6817-3p, hsa-miR-130b-5p, hsa-miR-3606-3p, hsa-miR-523-5p, hsa-miR-6821-3p,
hsa-miR-575, hsa-miR-23a-3p, hsa-miR-520h, hsa-miR-5006-5p, hsa-miR-6790-3p, hsa-miR-615-5p, hsa-miR-3908, hsa-miR-6865-3p, hsa-miR-6846-5p, hsa-miR-3125, hsa-miR-6782-5p, hsa-miR-4453, hsa-miR-7111-5p, hsa-miR-4325, hsa-miR-638, hsa-miR-466, hsa-miR-4709-3p, hsa-miR-373-3p, hsa-miR-148b-3p, hsa-miR-6887-5p, hsa-miR-5582-5p, hsa-miR-548b-5p, hsa-miR-6805-3p, hsa-miR-4643, hsa-miR-613,
hsa-miR-5189-3p, hsa-miR-4317, hsa-miR-5000-3p, hsa-miR-764, hsa-miR-502-5p, hsa-miR-6848-3p, hsa-miR-571, hsa-miR-548ai, hsa-miR-4671-3p, hsa-miR-1249-3p, hsa-miR-4747-5p, hsa-miR-744-5p, hsa-miR-520c-3p, hsa-miR-3194-3p, hsa-miR-7160-5p, hsa-miR-5589-3p, hsa-miR-6872-3p, hsa-miR-133a-3p, hsa-miR-6883-5p, hsa-miR-637, hsa-miR-433-3p, hsa-miR-6792-3p, hsa-miR-579-3p, hsa-miR-130a-3p, hsa-miR-5701,
hsa-miR-193b-3p, hsa-miR-7-5p, hsa-miR-4438, hsa-miR-4644, hsa-miR-6793-3p, hsa-miR-506-5p, hsa-miR-302c-5p, hsa-miR-494-3p, hsa-miR-660-3p, hsa-miR-6084, hsa-miR-30a-3p, hsa-miR-4757-5p, hsa-miR-6722-5p, hsa-miR-1273h-5p, hsa-miR-518c-3p, hsa-miR-6875-3p, hsa-miR-513c-3p, hsa-miR-4423-3p, hsa-miR-1914-3p, hsa-miR-3156-3p, hsa-miR-200a-5p, hsa-miR-6130, hsa-miR-6126, hsa-miR-5687, hsa-miR-125a-3p,
hsa-miR-4646-5p, hsa-miR-4758-5p, hsa-miR-5187-5p, hsa-miR-92a-1-5p, hsa-miR-320a-3p, hsa-miR-6843-3p, hsa-miR-520g-5p, hsa-miR-1275, hsa-miR-6881-3p, hsa-miR-149-5p, hsa-miR-4753-3p, hsa-miR-3140-5p, hsa-miR-451b, hsa-miR-4424, hsa-miR-200a-3p, hsa-miR-6857-3p, hsa-miR-561-3p, hsa-miR-4674, hsa-miR-495-5p, hsa-miR-3606-5p, hsa-miR-25-5p, hsa-miR-548n, hsa-miR-5584-5p, hsa-miR-1284, hsa-miR-200c-3p,
hsa-miR-3167, hsa-miR-4742-3p, hsa-miR-595, hsa-miR-223-3p, hsa-miR-1912-3p, hsa-miR-548am-5p, hsa-miR-5703, hsa-miR-4324, hsa-miR-5580-3p, hsa-miR-6764-5p, hsa-miR-7973, hsa-miR-3133, hsa-miR-3135b, hsa-miR-197-3p, hsa-miR-4710, hsa-miR-503-5p, hsa-miR-4711-5p, hsa-miR-1267, hsa-miR-548d-5p, hsa-miR-302a-5p, hsa-miR-493-3p, hsa-miR-5705, hsa-miR-302d-5p, hsa-miR-199a-5p, hsa-miR-4524a-3p,
hsa-miR-1915-3p, hsa-miR-5010-5p, hsa-miR-4466, hsa-miR-377-5p, hsa-miR-6885-3p, hsa-miR-1343-3p, hsa-miR-548ah-5p, hsa-miR-222-3p, hsa-miR-548ap-5p
